# Mitral regurgitation, mild

Organism: Homo sapiens
Source: Enrichr library DisGeNET
Set type: genes associated with a disease
Resource: https://www.disgenet.org

Genes (41):
FHL1 FBN1 IDUA LMNA TBL2 SMAD3 FBLN5 CCND2 DTNA TGFB3 CRYAB AGA CBL B3GALT6 RAF1 PIK3R2 CHST3 LIMK1 ELN FBN2 BGN GTF2IRD1 POLG G6PC3 ADAMTS10
GLA CLIP2 MLXIPL FLNA COL1A2 BAZ1B RPS6KA3 GTF2I PDSS1 AKT3 SKI DCHS1 RPL5 RFC2 MAP3K7 PPP1CB
